Organism: Mus musculus
Source: singleCellBase
Tissue: Large vessels

Markers, PMID 32166394 (2):
Vwf, Pecam1

Cell type: Endothelial cells, Large vessels
Papers: Cellular and Molecular Life Sciences
